MAML1-RBP-Jkappa- ICN1 complex (GO:0002193)
Rattus norvegicus, miEAA, GO Annotations indirect mature

microRNAs (2):
rno-miR-34a-3p, rno-miR-34a-5p
